Organism: Drosophila melanogaster
Source: Gene Ontology annotations
Aspect: biological process
Evidence codes: IBA biological aspect of ancestor; IEA electronic annotation; IMP mutant phenotype; ISS sequence or structural similarity

Genes annotated directly (3):
- SamDC (S-adenosylmethionine decarboxylase): involved in, IEA; ISS; IBA
- Sms: involved in, IMP PMID:29097652; IEA; IBA
- SpdS (Spermidine Synthase): involved in, ISS

GO term: spermine biosynthetic process
The chemical reactions and pathways resulting in the formation of spermine, a polybasic amine found in human sperm, in ribosomes and in some viruses and involved in nucleic acid packaging.
Identifier: GO:0006597
Synonyms: spermine anabolism; spermine biosynthesis; spermine formation; spermine synthesis
Parent terms: is a polyamine biosynthetic process; is a spermine metabolic process
